YAPC
Homo sapiens, Harmonizome dataset CCLE Cell Line Gene Expression Profiles

Set type: cell line
Association: gene-cell line associations by differential expression of gene across cell lines
Measurement: gene expression by microarray

High expression (144):
- YIPF3 (Yip1 domain family member 3)
- ARHGEF16 (Rho guanine nucleotide exchange factor 16)
- ABCC10 (ATP binding cassette subfamily C member 10)
- MAD2L1BP (MAD2L1 binding protein)
- MRPS18A (mitochondrial ribosomal protein S18A)
- RER1 (retention in endoplasmic reticulum sorting receptor 1)
- SKI (SKI proto-oncogene)
- XPO5 (exportin 5)
- POLR1C (RNA polymerase I and III subunit C)
- PRXL2B (peroxiredoxin like 2B)
- SAYSD1 (SAYSVFN motif domain containing 1)
- PANK4 (pantothenate kinase 4 (inactive))
- TJAP1 (tight junction associated protein 1)
- TCF7L2 (transcription factor 7 like 2)
- FAAP20 (FA core complex associated protein 20)
- UBR2 (ubiquitin protein ligase E3 component n-recognin 2)
- CIMIP1 (ciliary microtubule inner protein 1)
- MMEL1 (membrane metalloendopeptidase like 1)
- PEX10 (peroxisomal biogenesis factor 10)
- TOMM6 (translocase of outer mitochondrial membrane 6)
- IGLV4-60 (immunoglobulin lambda variable 4-60)
- CLXN (calaxin)
- KLHL3 (kelch like family member 3)
- TFF2 (trefoil factor 2)
- OARD1 (O-acyl-ADP-ribose deacylase 1)
- FAM81B (family with sequence similarity 81 member B)
- VSTM2L (V-set and transmembrane domain containing 2 like)
- PLCH2 (phospholipase C eta 2)
- TNFRSF14 (TNF receptor superfamily member 14)
- SLC2A12 (solute carrier family 2 member 12)
- DLG5 (discs large MAGUK scaffold protein 5)
- TEKT2 (tektin 2)
- ODAD1 (outer dynein arm docking complex subunit 1)
- MED20 (mediator complex subunit 20)
- ADAM23 (ADAM metallopeptidase domain 23)
- MVB12B (multivesicular body subunit 12B)
- MACC1 (MET transcriptional regulator MACC1)
- FOXP4 (forkhead box P4)
- TMPRSS3 (transmembrane serine protease 3)
- TAF8 (TATA-box binding protein associated factor 8)
- NFYC (nuclear transcription factor Y subunit gamma)
- MEAF6 (MYST/Esa1 associated factor 6)
- GLO1 (glyoxalase I)
- SLC13A5 (solute carrier family 13 member 5)
- TTC12 (tetratricopeptide repeat domain 12)
- CDKN1C (cyclin dependent kinase inhibitor 1C)
- DRC1 (dynein regulatory complex subunit 1)
- DNPH1 (2'-deoxynucleoside 5'-phosphate N-hydrolase 1)
- CAPN9 (calpain 9)
- CCDC87 (coiled-coil domain containing 87)
- B3GALT5-AS1 (B3GALT5 antisense RNA 1)
- LRRC73 (leucine rich repeat containing 73)
- STS (steroid sulfatase)
- FBXW4 (F-box and WD repeat domain containing 4)
- BYSL (bystin like)
- MRPS10 (mitochondrial ribosomal protein S10)
- SLC28A2 (solute carrier family 28 member 2)
- GDE1 (glycerophosphodiester phosphodiesterase 1)
- CAAP1 (caspase activity and apoptosis inhibitor 1)
- SLC29A3 (solute carrier family 29 member 3)
- CFAP126 (cilia and flagella associated protein 126)
- TFF3 (trefoil factor 3)
- IGLV3-1 (immunoglobulin lambda variable 3-1)
- POLH (DNA polymerase eta)
- CTPS1 (CTP synthase 1)
- SLC12A7 (solute carrier family 12 member 7)
- PRDM16 (PR/SET domain 16)
- FRS3 (fibroblast growth factor receptor substrate 3)
- SUDS3 (SIN3A corepressor complex component SDS3)
- CIMAP3 (ciliary microtubule associated protein 3)
- IGHV1-69 (immunoglobulin heavy variable 1-69)
- SLC15A2 (solute carrier family 15 member 2)
- MYEOV (myeloma overexpressed)
- C6orf132 (chromosome 6 open reading frame 132)
- RGS7BP (regulator of G protein signaling 7 binding protein)
- LRP5 (LDL receptor related protein 5)
- FAU (FAU ubiquitin like and ribosomal protein S30 fusion)
- CDH26 (cadherin 26)
- INPP5A (inositol polyphosphate-5-phosphatase A)
- ATG2A (autophagy related 2A)
- RIPPLY3 (ripply transcriptional repressor 3)
- PGM2L1 (phosphoglucomutase 2 like 1)
- PAFAH1B2 (platelet activating factor acetylhydrolase 1b catalytic subunit 2)
- IFT70A (intraflagellar transport 70A)
- ZNF440 (zinc finger protein 440)
- MGMT (O-6-methylguanine-DNA methyltransferase)
- CCDC88C (coiled-coil and HOOK domain protein 88C)
- AKAP14 (A-kinase anchoring protein 14)
- PCTP (phosphatidylcholine transfer protein)
- STN1 (STN1 subunit of CST complex)
- SLC26A9 (solute carrier family 26 member 9)
- LRRC8A (leucine rich repeat containing 8 VRAC subunit A)
- TRIM8 (tripartite motif containing 8)
- KCNJ5-AS1 (KCNJ5 antisense RNA 1)
- ARHGAP23 (Rho GTPase activating protein 23)
- SPG21 (SPG21 abhydrolase domain containing, maspardin)
- JRKL (JRK like)
- EMSY (EMSY transcriptional repressor, BRCA2 interacting)
- FFAR4 (free fatty acid receptor 4)
- ACACA (acetyl-CoA carboxylase alpha)
- TRERF1 (transcriptional regulating factor 1)
- BORCS7 (BLOC-1 related complex subunit 7)
- DOK7 (docking protein 7)
- KCNK5 (potassium two pore domain channel subfamily K member 5)
- GTPBP2 (GTP binding protein 2)
- SIN3A (SIN3 transcription regulator family member A)
- B3GALT5 (beta-1,3-galactosyltransferase 5)
- ZNF117 (zinc finger protein 117)
- SORL1 (sortilin related receptor 1)
- RPH3AL (rabphilin 3A like (without C2 domains))
- SEMA3A (semaphorin 3A)
- RNASE1 (ribonuclease A family member 1, pancreatic)
- TH (tyrosine hydroxylase)
- IGLV6-57 (immunoglobulin lambda variable 6-57)
- LINC00589 (long independently transcribed non-coding RNA 589)
- PRSS33 (serine protease 33)
- MRPL43 (mitochondrial ribosomal protein L43)
- MEA1 (male-enhanced antigen 1)
- LINC00494 (long independently transcribed non-coding RNA 494)
- BUD13 (BUD13 spliceosome associated protein)
- SMOC1 (SPARC related modular calcium binding 1)
- RNF183 (ring finger protein 183)
- PPP2R2D (protein phosphatase 2 regulatory subunit Bdelta)
- ZNF488 (zinc finger protein 488)
- RTP4 (receptor transporter protein 4)
- HYAL4 (hyaluronidase 4)
- USP9Y (ubiquitin specific peptidase 9 Y-linked)
- RSPH3 (radial spoke head 3)
- ACOXL (acyl-CoA oxidase like)
- FER1L4 (fer-1 like family member 4 (pseudogene))
- SHANK2 (SH3 and multiple ankyrin repeat domains 2)
- RABGAP1 (RAB GTPase activating protein 1)
- BMP3 (bone morphogenetic protein 3)
- CRTAM (cytotoxic and regulatory T cell molecule)
- DNAH7 (dynein axonemal heavy chain 7)
- ELOVL6 (ELOVL fatty acid elongase 6)
- MUC16 (mucin 16, cell surface associated)
- CXCL14 (C-X-C motif chemokine ligand 14)
- EFHC2 (EF-hand domain containing 2)
- S100A4 (S100 calcium binding protein A4)
- FNDC11 (fibronectin type III domain containing 11)
- GALR2 (galanin receptor 2)
- PSME1 (proteasome activator subunit 1)
- FIBP (FGF1 intracellular binding protein)

Low expression (570):
HPX, TAAR1, LINC01550, PRR34, SLC27A6, CALN1, TNIP3, LGI3, PDE4C, TRAV8-6, FAM9C, ADRA1A, SLC1A7, BTNL3, MS4A5, PRKG1, LOC286083, ZSCAN1, CCR3, ZMAT4, OR1Q1, LINC00226, CLCN7, SPATA31G1, GRIK1-AS1,
NNAT, MUC2, CSN1S1, TTC41P, FBXO10, PIP, FGF17, SHISA3, YY2, EPB42, FREM1, KCNJ10, LOC285740, LINC00163, LOC100505797, ADAMTS12, SULT1C4, GJB4, CIAO3, KLF14, POLR2J4, CCDC13, ADAMTSL3, MFAP4, MADCAM1,
SSMEM1, APOBEC4, TRPM3, SEMG2, DNAI2, KCNB1, PLA2G2D, LINC02145, CAMKK1, LOC100128239, C11orf16, PLAC8L1, TBX20, LOC149373, GRM4, RDH12, CPN1, GDF3, BRINP2, ERVFRD-1, C19orf47, CRIP3, MRPS18B, KRTAP9-4, ATP1B4,
ACVRL1, CTRC, LOC100507330, CD34, FZD9, LOC100507530, CTNNA2, TELO2, PAH, STON1, WFDC12, HPD, OR8G2P, PLXDC1, ST8SIA5, BMP15, WNT2, RHOT2, NBPF3, MMD2, GABRA1, PDIA2, NEU3, CD300C, PRL,
LHX3, DAPK2, UQCC4, SERPINB8, FILIP1, ISX, POM121L12, TEK, CEND1, ATOH8, STPG3, PRELP, ADAM3A, CIDEC, PRPS1L1, LOC100379224, LCN15, SPATA32, AMHR2, ATP13A5, CA9, TSR3, LOC340357, IZUMO2, C8B,
LINC00092, WSCD1, ANP32CP, GABARAPL3, MIR1915HG, UPK1A, CHRD, TBC1D29P, TMEM252, CLCN1, BMPER, USP5, NTRK3, ATP10B, RIC3, DNAI1, SSX3, WDR93, FDCSP, CA5B, CXCL17, RANBP3L, ADAT3, MYCBPAP, KSR1,
HIPK4, SLFNL1, GPR31, ZRANB2-AS1, LOC100652931, LRRC8D, IMPG2, SERPINA6, REN, UCP1, CCNYL2, SELPLG, OXER1, RAB11FIP3, ANKRD30A, NHERF4, FGL1, TAS1R2, CSNK1G2-AS1, CLEC4F, RAMP2, SP7, TTC9B, CCDC177, NECAB1,
FRY-AS1, ACTC1, SEMA6D, LINC00487, PSD, PTGIS, ZFP57, TMEM69, CYP19A1, OR2B3, DTNA, TAL1, ATP12A, KRTAP3-1, SLC45A1, CCR8, SORCS3, CYP26A1, CYB5R3, NUMBL, TACR2, TRBV7-3, KBTBD12, SLC30A10, CLCNKB,
CLC, TPD52L3, TBX15, LAIR1, DRC5, PTCH2, DEFB124, SCGB1C1, LINC00309, PDZRN3, LOC100505920, GLRA2, LOC100506207, CCDC70, SLC2A4, ZAR1, DECR2, RASL10B, SEC14L2, OR2B6, GPR75, LOC286149, CD177, OPN5, ITM2A,
SYNGAP1, SLC22A13, HTR1F, LOC729173, OPRPN, FGF10, NOL6, CMTM5, INSC, TBXA2R, SLCO1C1, PTGDS, TMCO5A, CMYA5, LENEP, DNAJC5B, EVC, TM6SF2, PTGIR, KCNS1, KIAA1755, TEX13A, H1-8, HSPA12B, PTPRN,
CIMAP1A, EPHA8, BCAN, MMP12, CALML3, FAM170A, FRRS1L, GFRA2, KLK14, ZSCAN20, B4GALT2, LOC100505711, AMIGO3, SCAND2P, NPRL3, FAM186B, CDKL5, IMPG1, CACTIN, CCDC60, TTC23L, RHBDL1, SLC45A2, RNF215, ZBTB17,
TNFSF11, PBOV1, CYP3A43, LOC100507419, AXIN1, CR1L, OR4D1, KLF17, TPTE, NAT16, EGFLAM-AS2, SMG7-AS1, PNPLA1, APCDD1L, BMP10, NUDT17, SYNPO2L, IGF1, CYP3A4, RTL9, FGF21, LOC284788, CAPN15, VWA3A, ZKSCAN7,
LINC00612, UBE2I, PRAC1, SNCAIP, KIRREL3-AS3, ZNF717, PI3, PABPC1L2B, KRT82, CARNS1, PANX3, MAGEC2, DNAH10, OR1J4, NOL12, BCL6B, SPATA31F1, LOC441025, TEDDM1, MC4R, LRRC3B, CCDC17, STAB1, PLA2G1B, CYP3A7,
MAGEE1, PRRX1, CCNB3, SAE1, MYH11, TRPV3, SLC7A13, MAPK14, RHBG, DMRTA2, AHSG, LOC339685, CLDN16, KRT25, FCN3, ZNF8, KTI12, TMEM160, KCTD20, CD4, FPR3, TREM1, MDN1, SLC38A3, LRRTM1,
SYT14, LIN7A, SPINT3, CNGB1, MPV17L, LINC01587, TCF15, ZNF619, NXPE4, HAVCR2, FRMD1, TYRP1, BTNL2, CCDC184, CDX4, OR1G1, DHX34, SCRT1, GPR3, GZMA, PRSS35, SLAMF9, NOX1, KCTD19, KCNS2,
SLC39A3, LRRC52, NPAP1, TRARG1, IGFL1, RETNLB, DCANP1, AWAT1, PRSS37, ABCC8, DIO3OS, NLGN2, NOS1, CADM3, TRIM10, LINC01547, IL1RAPL2, ZNF787, PURG, LOC389332, ENTPD1, TSSK4, LOC100505942, ITPRID1, AAK1,
ATP1B2, PGC, SPMIP3, DTX2P1-UPK3BP1-PMS2P11, ATP13A4, ASB10, PRPH, SLC5A10, DUSP7, XYLB, CCDC163, CPXM2, CC2D2B, ACRV1, ZSWIM2, PRKACG, SLC19A3, LRRC3, HBE1, ELOA2, GABRA4, LINC01590, AK5, INSRR, MALRD1,
KRT77, ZNF280A, MBD2, SHD, C4BPA, HSD17B3, OR3A3, OR10H2, KCNJ8, ITIH4, CYS1, WNT10B, CD209, DNAJB5, CLEC4GP1, SMOX, LOC100507506, MC5R, LINC00588, LRTM1, C10orf53, ACTN3, SLC22A7, HCG22, ART5,
NAV2-AS4, LRTM2, MRPL37, LGI4, DNAJB7, KLRD1, HAND1, SMIM29, NLRP5, MAGI2-AS3, LOC100506274, MPO, CCNP, ADCY8, CDHR2, ESPNL, CTF1, LOC171391, PTCHD4, SCNN1D, C3orf36, CYB5R1, FRMD8P1, GPHB5, CRYAB,
PAX8, DRC7, INSL5, SELENOF, HAPLN1, LYG1, KIF17, NTN5, COL11A2, SAXO1, NT5M, NYAP1, LYVE1, DIPK2B, MXRA8, CDC42BPG, ZIC4, LRRC10B, CCDC9, PSG4, POLDIP3, OSBP2, BTF3P11, TEX56P, NEUROG2,
ANKRD30BL, PRKN, NLRP12, ZNF208, TMEM235, GDPD2, CCNA1, RPUSD1, GALP, PNPLA2, CBLN2, NOCT, PPP5C, ARSB, LINC00051, ATRNL1, ILRUN, OR12D2, BEX1, PRKAB2, EMCN, AMZ1, IRF2BP1, GDNF, MGC2889,
KRTAP2-4, CASKIN1, SEC61A2, GZMB, LOC100507461, CLNK, CD36, SERPING1, MRPL28, NRXN3, ZSCAN22, C8A, LINC00545, NAPA, ASCL1, NPFFR1, CDH15, TRIM46, COL18A1-AS1, PLIN5, PAX1, FBXL16, GAB2, PP2D1, ADCY2,
ALAS1, CNTNAP5, CD5L, OVOL3, KRT79, CLP1, TMEM222, GREM2, KRT31, LOC100147773, NOP2, C3AR1, DCSTAMP, AMPH, STX1B, FSCN3, PSD2, CCL2, CMTR1, HTR1B
